Herpetic keratitis
Homo sapiens, Enrichr library Rare Diseases GeneRIF ARCHS4 Predictions

Set type: genes associated with a disease
Resource: https://www.ncbi.nlm.nih.gov/gene/about-generif

Genes (200):
PIK3R5, SLC15A3, SOCS1, TNFRSF1B, PFKFB3, IRF9, VSIR, CD86, ARHGAP45, CD4, SIRPA, TNFAIP2, TYMP, EHBP1L1, EMILIN2, FGD2, DTX3L, ZNFX1, VAV1, LILRB1, MX1, ALOX5, LILRB3, SOCS3, CYBB,
PTAFR, HLA-B, CMPK2, ACOD1, ICAM1, LAP3, FMNL1, DRAM1, RAPGEF1, MYO9B, MX2, IL1RN, GRAMD1A, GBP1, IFIH1, HCLS1, OAS3, TRIM25, FCER1G, EPSTI1, TLR2, GNAI2, APOBR, ARHGAP27, ARRB2,
NCF1B, EHD1, HELZ2, UNC93B1, THEMIS2, PIK3AP1, LAPTM5, CD274, LYN, LITAF, MAPKAPK2, CD40, NADK, PRKCD, CCRL2, DDX60L, CD68, APOL3, TICAM1, IRF5, SLAMF7, RASSF5, SQOR, ADGRE5, GPR84,
TRAF1, NFKB1, ITGAX, STAT1, TNIP1, IFIT3, VASP, SPI1, ISG20, RELB, ADAM8, LGALS9, AOAH, PLEKHO1, PARP10, MPEG1, APOBEC3A, GBP2, CTSS, DHX58, ADCY7, CFP, BCL3, IL10RA, NCF1,
TGFB1, RHOG, CD53, ADA2, SBNO2, WIPF1, IL27, CCR1, CSF2RB, CCR5, STAT6, ELL, TFEC, CASP5, IRF1, IFNGR2, ACSL1, TLR8, NFAM1, GPSM3, MYD88, OAS2, ADORA2A, ELF4, LILRB2,
SMAP2, TRIM22, OASL, CLEC4E, FGR, IFIT2, NCF2, SIGLEC9, GBP4, TCIRG1, CXCL11, GMIP, LCP2, GPR132, ADGRE2, LILRB4, LILRA3, NCF1C, C3AR1, TLR4, RNF19B, IL17RA, OAS1, CYTH4, OSCAR,
N4BP1, LILRA6, NFKBIE, NLRC5, IRF7, NINJ1, PARP14, ARAP1, SOD2, AQP9, DOCK2, EFHD2, CD80, TAP1, LRRC25, PPP1R18, SECTM1, RSAD2, MSC, HCK, AMPD3, LCP1, MYO1G, TMEM127, CYTH1,
ZC3H12A, ARHGAP30, PLAUR, C5AR1, SIGLEC1, NFKB2, AP5B1, PML, MAN2B1, RIN3, MGAT1, PILRA, STX11, SLC43A2, MYO1F, OGFR, NOD2, WAS, PARP12, LSP1, PLCB2, HLA-E, TNFRSF14, IFI35, PLEKHO2
